Organism: Mus musculus
Source: DIANA-TarBase v9

Targets supported by HITS-CLIP (15):
Lrpprc, Zc3h7a, Eef2, Klhdc3, Nr3c1, Tnrc6b, Tgfbr2, Dhcr24, Gtf2f1, Appbp2, Zfr, Srpk1, H3c2, Pdp1, Rreb1

microRNA: mmu-miR-297b-5p
